Organism: Homo sapiens
Source: Harmonizome dataset Pathway Commons Protein-Protein Interactions
Set type: interacting protein
Association: protein-protein associations from low-throughput or high-throughput protein-protein interaction data
Measurement: association by data aggregation

Genes (2042):
HACL2, QKI, GEMIN5, ESYT1, NUP205, KCTD12, NAPA, MSH2, IRS4, GART, NUP133, STK4, POLR1A, MLH1, DAZAP1, UBC, EIF5A2, SFXN3, H1-10, CFL2, AGRN, TUBGCP4, ATP5ME, NIBAN2, HSPA12A,
DYNC1LI2, QPCTL, SACK1H, RPS7, MELK, SLC25A12, CSE1L, CLASP1, SMN2, KRT14, PHGDH, KRT16, CDC16, F7, EIF3L, KHSRP, NCAPH, ETV6, RNGTT, EIF5A, SERBP1, GALK1, URB2, PABPC1, HNRNPM,
EIF3K, NRXN3, POLR2A, H1-3, AP2M1, GFPT1, RPL7, ELF2, PRPF3, CCT3, EIF3F, ALDH2, AGPAT5, FLNC, ACTR3, USP48, POLR2G, PCNP, DIAPH3, UBE2Q1, VTA1, NUP37, KIF25, RB1, MZT2B,
KBTBD3, RPS3A, VRK2, PRKAG2, CALU, KIF5B, PMM1, HSPA1B, ATP2A2, POLR2F, IDH3G, ACTN1, UPF1, YBX3, EEF1D, RPL27, TUT4, ACTN3, PLRG1, XPO5, INTS8, KNDC1, HSP90AA1, ANLN, ENOX2,
HP1BP3, ACTN4, DHX15, PDCD6IP, SIPA1L1, P4HA2, POLG, ALPI, EEF1G, RBBP6, IQGAP2, PPP2CA, AZI2, TARS1, BNIP3L, NCOR2, MAP4, PYGM, RMC1, GCN1, TFRC, CDK12, IRAG1, CDC73, PXN,
NABP2, LUZP1, UBE3A, KRT3, KAT5, EIF4A3, SYNPO, OLA1, ZNF281, SEC23A, PPIA, PIN1, PSME3IP1, ADNP, TAGLN2, MAP2K7, WASHC5, MBNL1, RBM14, OXSR1, GNL3, FAM91A1, ERCC6L, SMU1, SSR1,
CANX, CAPNS1, UCHL5, ALDH3A2, SEPTIN9, PKP3, STAG1, NDC80, DDX51, PTBP3, MYH3, SFPQ, NUP214, NACA, PDPK1, DNAJA3, LSR, H2AC19, RPL4, IMPA1, CAPZA1, WDR70, ACTB, KRT5, DYRK1B,
MORF4L1, GMPS, RPTN, MYBBP1A, FSCN1, STT3B, PRPF4, PUM1, PAPOLA, SCML2, GSTM3, VCP, CDYL, LBR, UBR2, CPSF2, TIMM50, RPL10L, CDC5L, APRT, UACA, SET, DST, LYN, BAZ1A,
PTPN14, RFC1, VDAC1, DOCK8, RBM3, H2AC4, PRKCSH, POLE, KIF21A, BTF3, RAE1, SNX12, SRSF7, PSMA4, ITSN2, ATG7, KPNA4, LYAR, SUMF2, EIF4G1, PUF60, TP53BP1, SH3BP4, CLTC, BZW2,
RPS3, GNB3, CTPS1, BAZ1B, WDR43, HNRNPU, TIAL1, IDH3B, POM121, BRD2, RPL19, BLM, INTS5, CTSD, ATP5F1A, TGM1, SLC25A13, NDUFS1, VPS33B, MRPS25, MED15, RCOR3, MED30, BCAS2, GMPPB,
GRWD1, SMC4, FUS, CDK2, CTSA, MBD3, SRP19, ALG3, CASP1, SENP3, SSB, DNAJB11, PICALM, CCAR1, PPAN, SDF4, KDM1A, AARS1, SFMBT1, FNIP1, GNAI3, TIA1, KARS1, H2AX, MACF1,
EIF4E, PSMB3, CD2AP, PSMA1, COL8A1, ESD, RPL23, RUVBL1, SUMO2, PRPF6, PRKAA2, VPS36, MED24, P4HB, STT3A, TOP2A, ANP32B, PGRMC2, SRSF5, KIF27, MPRIP, HSP90AB1, WDR11, PPIG, SMC3,
ARAP1, VAPA, RCBTB1, LSM2, MED12, HNRNPH1, CORO1C, RPS27, NOP2, HCFC1, TXNDC5, SPTBN1, TAOK2, ITGB4, ASPM, PDHA1, TAF12, SCIN, AFG3L2, ATXN2L, TRMT1L, ATAD3B, DDX1, EHD4, SUPT16H,
NEDD4, PPIL1, SRI, POLR2H, GSPT1, HBS1L, NNT, DDX52, ARHGEF2, PCM1, IGHA1, METTL13, API5, RPN2, ATP5MF, RPL8, TUBGCP3, SYNE1, SMARCE1, MARK3, KRT18, MED18, FLII, SRRM2, PSMA5,
TANC2, RPL5, USP24, NACC1, TNRC6B, CBR1, CCT2, IPO5, HSD17B4, NDUFA2, LZTS2, KBTBD6, GOLGB1, MED29, CDK1, FN1, CUL3, UBA5, SEC61A1, HAUS7, SMARCAD1, PSMD1, RPS27L, DUT, CTCF,
BRIX1, KLB, CALR, HDAC6, SEC31A, PRKAB2, ACADM, RPL24, GSK3B, YWHAZ, RCC2, STON2, FYTTD1, RSL1D1, CNOT3, NUP155, MSH6, INTS6, PAK1, AGO2, RNF113A, ACSM3, ATRX, PPP1R9B, CHEK1,
APOBEC3B, DRG1, ZC3H18, SSR4, MYH7, U2AF1, MAP3K11, GTF3C1, RHOT1, CACNA1S, ZNF185, ARHGEF1, ANXA1, HELLS, GTF3C3, VARS1, EIF5, EWSR1, HMGB2, INTS3, PKN2, POLR2J, YWHAG, SNHG32, GLRX3,
CMSS1, YKT6, RUNX1, TPM1, FLCN, MAP2K3, S100A9, KRT80, RPL23A, PAK4, ZYX, APOE, NUDT21, CEPT1, GTF3C4, SMARCA1, EIF5B, SCAP, ATP5PO, ARPC1A, SF3B1, EDC4, KRT24, CLP1, EXOC4,
NME1, RPS15A, FHL1, DIDO1, SNX4, DDX23, MYL12A, KRT4, NAP1L4, UBL4A, SNX3, MRGBP, ITGA5, GTF2F2, RPL26, CDK3, GTF2A1, IPO4, MED28, SRPRB, HSPH1, SUCLG1, FOXP1, ZW10, RPL17,
AMPD1, MED21, EBNA1BP2, TNPO1, PYCR1, VDAC2, ARF5, BRD8, STAB1, FERMT3, SRP72, EIF3A, SNRNP70, RIN3, PABPN1, YWHAE, INPPL1, HDAC2, SNRNP200, NFIC, CAVIN3, EXOC2, RTCB, RPL11, CLTCL1,
SRSF10, NCAPD2, MLKL, LONP1, MRPL53, TM9SF1, ALOX12B, HPRT1, RPS5, MACROD1, SCYL2, CARD10, DNMT1, FEN1, ADD3, TUBG1, AKAP8L, KHDRBS1, AASS, MED8, DOCK1, CYP4Z2P, FKBP10, CHTF18, RPL32,
EIF3E, SIN3A, WRN, RPL35, PSMB2, MAX, UBE2S, RNF32-DT, CALML5, CACYBP, EPS8L2, RPS18, KRT9, RFX5, H2AZ1, EPPK1, GOLGA2, PSMA6, PAFAH1B3, TAF15, MET, BTAF1, MTA2, DNAJA1, CAPG,
MYO1B, DLST, EXOSC9, H3C15, CSNK2B, GATAD2A, ILF3, TARDBP, H1-4, WDR45B, NDUFS2, CTNNB1, PSMD13, ALDOC, MED4, APBB1IP, POLR2B, GSTP1, SPR, MMS19, CIRBP, UBE2N, HNRNPF, AMOTL2, LRRFIP2,
CCNC, ZNF326, PNN, JUP, ANKHD1, RNPS1, SNX2, PHB2, KRT1, PCLO, KPNA6, GULP1, CHD3, RAB35, TTC9C, MDC1, PRPH, CCNT1, ROBO2, RAB11FIP5, SEC23B, EIF3B, IRAK2, ESS2, ZBTB9,
S100A11, DNALI1, BABAM1, AFF4, SHROOM3, AFG2B, SERPINB3, NCAPG, VPS35, MED14, H2BC5, LAD1, BRD7, ERO1A, IGKV1-5, ANKRD17, MED22, RPS6KA1, TTN, SEC31B, GRB2, PAWR, LATS2, RANBP1, EIF3H,
YWHAH, KRT6C, CAMKK2, RAD50, KANSL1, RIF1, SHMT2, EIF4A1, PPP1R12A, PRP4K, NAA15, KRT75, DDX6, INTS12, DCTN1, NLRX1, NOP56, VASP, DBN1, PDCD6, SPTLC1, HACD3, ABCB7, ZBTB33, NAP1L1,
NUP98, SHC1, LDHB, DNAJA2, ARF1, SNRNP40, TOR1A, MYH10, CSNK1A1, LIMS1, IGF2BP2, USP7, DDX31, ANAPC2, PSTPIP2, RACK1, SRRT, HSPB1, SIK3, PPP6R3, BCAP31, MYO1C, RPL14, SYK, POGZ,
RFC3, FBXW8, NPM1, NOC4L, HNRNPL, PASK, SLC16A1, CTSH, GTPBP1, CILK1, ORC3, POLR2L, FOXK1, EIF4H, WDR18, ACTBL2, PSMC5, PRMT5, TMEM160, MRPS34, CHMP2A, TP53, MED13L, RFX1, KEAP1,
FBXO6, KIF2C, ERBIN, GP1BB, DDX3X, DSC1, SPTAN1, FYCO1, UBR5, TANK, DDX39A, DHCR7, ACIN1, HNRNPH3, RNF130, GPC6, RPS6KA3, AURKB, SERPINB2, CHD7, ARCN1, ACADS, MED26, DNAJC7, VCAM1,
ZNF148, SLC25A10, SEH1L, THAP1, ACTR1A, IGHM, PCMT1, KRT10, RPN1, DDOST, DES, CTNND1, PPA1, SNRPB, TMEM230, SF3B3, PCBP2, PRMT1, KPNB1, TXNDC12, YEATS4, NUCKS1, PRDX3, SSBP1, CPSF1,
MCM4, RPS10, RPP30, SMC2, RAB33B, PTGES2, DDX21, DSC2, CCNB1, YWHAB, RUVBL2, UTRN, RBM10, TTC7A, GTF2B, NDUFAF3, DDX39B, ARHGEF7, AHCTF1, IGF2BP1, CAPRIN1, YWHAQ, C18orf32, HADHB, MIF,
NHERF2, MAPK1, PTBP1, PFKL, DHX8, NDUFS3, PRCC, EIF2D, CYP2C8, RPLP1, SDK1, VPS4A, SPECC1L, MED12L, SMCHD1, MED20, COPA, IQCE, CUL1, CAPZB, TAF9, KIF4A, MYO18A, ARGLU1, CSPP1,
U2AF2, EEF1B2, NCOR1, VAV2, HMGA1, SUMO1, GLB1, CDK8, FUBP1, IQGAP3, SND1, EXOSC10, FARSB, MYL3, RGS7, ARL2, DOCK7, RPL7A, ADAMTSL4, NOC2L, CDC20, LGALS1, CPSF6, AIMP1, HRNR,
USP15, STK3, AP2S1, GYG1, MYC, NOLC1, MRPL44, POLR1C, PHF5A, TRIM28, MSI2, TMEM43, STK10, HNRNPH2, NUP107, HSPA5, KMT2D, PPIH, SNAPC4, FAM234A, CHD9, CFL1, CDK16, HBE1, CCDC9,
MYH9, RPS11, CPSF3, ABCF1, CEP170, GPD2, FLNB, UBB, GTPBP2, RPL10A, RCN2, LGALS3BP, ENAH, POTEH, ACAT1, PI4KA, TPM3, EMD, EPRS1, RPS19, CPT1A, EIF3I, PURA, HSPA1L, USO1,
SEC24B, GAPDH, SACK1F, SRSF9, XYLT1, DECR1, KPNA2, UBE2NL, RARS1, RPS20, CEP250, SCRIB, RPL15, HNRNPK, MICALL2, MAP2K4, SNAI1, ITGA4, WDR5, CTNNA1, WDR36, CNOT12, VAT1, EPS15, HCLS1,
NSUN5, PTPN23, ERAL1, MED17, RPS6KA4, SUB1, IGF2BP3, EIF2S2, IQGAP1, CHD4, UBAC2, HIC2, DHX30, DCD, COXFA4, PPP1CB, PRKAA1, POLR2I, NBR1, NDUFB4, FUBP3, PSMC1, PLS3, EHMT1, PRKCD,
KRT7, CAND1, PARP1, ORC2, EIF4G2, CORO1B, TBC1D2B, SCO2, S100A16, NUP62, TTK, VPS33A, ACTA2, TUBB, RALY, HNRNPA1, TMPO, LENG9, MYH14, DEK, KIFBP, TRIP13, ROCK2, GPKOW, ELAVL1,
MYO6, VPS51, SMTN, PDCD10, GATAD2B, H3-4, MYH2, EFTUD2, RPL21, SAR1B, TXN, CDK19, PLOD3, MARS1, PCNT, IRAK1, TOP1, RAP2B, BRD4, SUGP1, CALM1, PRKAB1, KRT13, SF3A2, BCKDHA,
PHB1, ANXA4, TNIK, LARP7, SNRPF, MYO9B, RPS21, IST1, PARVA, TCF7L2, CDKAL1, EPB41L3, CSNK2A1, SH3KBP1, TRIM23, RBM15, RAP1B, ANAPC1, ATM, H2BC21, BRCA2, GFAP, ERCC3, ITPK1, CKAP4,
LRRC47, RFC5, GEMIN6, HNRNPD, CYCS, RBPJ, PRDX2, MED9, PSMD3, MCM6, NDUFA10, ZNF239, RRBP1, HNRNPR, ECT2, SART1, LIMA1, NUP153, CSK, KAT2A, AIFM1, SDHB, USP10, ADIPOR1, PELO,
MYL6, SMARCC2, MCM7, THOC2, NUMA1, NOP58, RBMX, LDHA, ATP1A1, PEF1, RPS17, PSME3, CPSF4, YTHDF2, SNRPD2, PRKDC, DDX19B, PIK3R4, RPS14, H1-1, PFN2, PFDN2, BAG2, ALDH1B1, VCL,
DOK1, PIP, CBR3, SMC1A, FLG2, DIAPH1, RAC1, DHX16, THOC1, HLTF, TOX4, MTHFD1, CLINT1, EIF2B4, KIDINS220, SNUPN, ABCE1, SCD, EPS15L1, PPP1CC, MIPEP, ARSB, TMT1A, ALYREF, TGM2,
FASN, TCF12, RIOK1, HIGD1A, ANAPC5, DNAJB6, FKBP4, LGMN, TFG, MACROH2A1, CBL, EXOC3, MRPL43, SMARCC1, SMARCA2, DHX9, ETV3, CEBPZ, NQO1, DEPDC7, TUBA1B, AK2, EED, EIF3G, PCNA,
LARP1, RANBP6, MOGS, MED6, RPS8, RMDN1, SAFB, RPS26, RAB13, RAC2, HSPA6, MME, CLTA, DNAJC1, SMARCB1, PSMB1, NR2F2, RAB15, RPS28, SLC2A1, GYS1, SQSTM1, EXOC5, HSP90B1, ING1,
MAGEE2, SKP1, STMN1, SRSF2, EIF4A2, S100A6, SAMHD1, ATR, CHMP4B, NUCLEOLIN, DNAJC10, P3H1, PDIA3, PWP1, RPL38, XPOT, SARS1, ECSIT, MSN, ACOT8, RPS6KA6, PPM1G, CYC1, EGFR, HYOU1,
UBN1, MAP2K2, FAHD1, DBNL, RAVER1, TPX2, MED27, ANKRD18A, ATAD3A, PPFIA1, AGO1, SRSF6, SRRM1, DYNC1LI1, ALDH9A1, BOLA2, GABARAPL1, TBC1D15, CHERP, MDM2, ISG15, ILK, TSN, SENP6, CLU,
XDH, TPR, GFM1, NUF2, RPL10, DDX50, DOCK5, IPO13, MOV10, KRT19, SUN2, EHD1, MTREX, ANXA6, XRCC5, TMED10, ARG1, GSTM1, TBL1XR1, PMVK, RBM17, HBG2, SUGT1, H4C7, MAGED2,
DIMT1, CLEC4M, G3BP2, RPL18, MRPS22, CCT8, TOR1B, NFKB2, ULK3, MTA3, AFAP1, SMG1, LEMD3, AKR7A2, H2BC9, HIP1R, RACGAP1, EIF3C, NHERF1, GAK, PSMA7, EIF3D, LETM2, H1-2, PRPF19,
HSPA4, CSTB, TNK2, ACADVL, PTGES3, PFKM, PELP1, CNOT10, THEM6, COPB2, UGDH, H1-0, MARK1, SRP68, EEF1A1, EIF4ENIF1, USP39, U2SURP, DTX3L, TUBA3E, DPM1, PSMB4, RBSN, IGHG1, PCBD1,
ZMPSTE24, ZRANB2, ARHGEF6, ATG3, MED25, RPS6KB2, CHD8, DDX20, NELFB, ADGRF5, RBM45, DNAJC13, EP400, RFC2, SNW1, RHOT2, PSMD10, NIPSNAP2, RNF2, USP42, DDX19A, NEXN, MED7, ALOX12, DNAJB1,
FOS, COPS3, EXOC7, PLK1, LMO7, AP1B1, HUWE1, ETFA, PCF11, CDK4, PIK3R2, RXRB, PGAP1, CBFB, SURF4, INPP5D, CCN1, SMAD3, DGAT2L7P, TUBB6, RPS16, LRRC40, SREK1, BMP2K, RPSA,
SEC24A, XPO6, MASTL, KPNA3, EZR, ATP5F1C, RBBP4, UBE2M, IKZF2, MCM3, PSMA3, DDX42, ELOC, PPP3CA, PRRC2C, CNMD, COPS6, XRCC6, SNRPC, SYMPK, GZMB, GPAM, SYNCRIP, HNRNPC, FTSJ3,
PFN1, RPS12, ENO1, NARF, MYO3B, GPS2, RPA3, CTTN, MYH11, CAMK2D, NIPBL, UCK2, CCT4, COPG1, SUPV3L1, CCT7, SLC25A3, CAT, TCOF1, H1-6, NUP88, ACOX1, IGHG2, TRIP12, HSD17B10,
RPL27A, STAT5B, STIP1, NSUN2, SMARCD1, MCM2, RPL13, LMNB1, ERLIN1, ACTG2, DDR1, PCGF2, SUMO4, FHL2, FECH, SRSF1, KRT6B, CD59, HNRNPDL, GNAS, FAT1, MFGE8, KRT77, KNL1, RPS6,
CBX3, PSME4, IL4R, TYMS, MTDH, LRRC1, CCT5, SCAF8, P4HA1, FANCD2, ABHD10, EEF2, CCDC47, CCT6A, PGK1, YARS1, RBMS2, RCN1, NDUFA8, NUDC, ANXA2, PSMD4, MRPS23, C1QBP, DDX18,
CDH1, HIP1, IMPDH2, CAVIN1, MLH3, MARK4, ARPC2, IQSEC1, ECH1, FBL, DNM2, UBL5, POLR2C, GPATCH1, PSMC2, RIMS2, MED23, SF3B2, LGALS7B, WIZ, PKP2, ARID1A, RFC4, TUBB3, FER,
CISD2, GSDME, DNAJB12, SETX, BANK1, SEC24C, HNRNPAB, DYNC1I2, DLAT, HSP90AA2P, EEA1, ZNF300, TUBB1, PUM2, ANXA5, FERMT1, ILF2, OAT, MARVELD2, CASP2, GNL2, BLVRB, HNRNPA2B1, KRT2, ZNF638,
RBM7, PDIA5, BCL7C, NIPSNAP1, SP1, RAN, SNTB2, MCM3AP, FLNA, TWF1, PRKAG1, PABPC4, GABARAPL2, CALCOCO2, NAT10, AFG2A, SF3B4, SMARCA4, PGAM2, THRAP3, HSPA7, FIP1L1, DPF2, RSRC2, RAB11B,
MED31, RPL12, MRPS26, ANK2, RNH1, PDHB, SOS1, PRDX4, SAFB2, AP3B1, VTN, RPS25, PDCD5, MYO1A, TLN1, UBTF, UPF2, GNA14, SNRPE, FOSL1, SRP54, RING1, PDAP1, PRPF38B, POLR2D,
DARS1, ARFGEF2, POF1B, IKBKE, SRSF11, TOMM34, PARVB, MYO5C, RAD18, RPS2, CENPF, SRSF3, NBN, ALDOA, GZMA, CKAP5, TMEM201, COASY, DDX41, NAV2, NCOA7, AP2A1, TCERG1, TAOK1, NUP93,
RPL31, SF3A1, ATP5MG, PML, KTN1, SREBF1, PPP1CA, TTLL12, SUMO3, IK, NXF1, YTHDC2, PFKP, NOL8, MRE11, GPRC5A, HBG1, HSPA9, BUB1, NPLOC4, SFI1, GABARAP, STAT3, RAD51, HEXA,
AAK1, SVIL, RBBP7, MYO9A, DHX33, RCC1, AIMP2, POLD1, HDAC1, CHCHD3, SDCBP, WBP2, PSMA2, ACO2, YBX1, IPO9, NTPCR, STOM, MYO15B, EXOSC6, PGAM5, WWOX, HIRA, KRT15, POLR3E,
SNRPA1, AURKA, CSTF3, CDK9, IPO7, WRNIP1, JCAD, LGALS4, CAMK2G, HNRNPUL1, RPL3, IDH3A, PPM1D, OPA1, MAD1L1, STEEP1, AHCY, UBAP2L, TMEM33, PRKN, STK33, WDR1, RPL35A, CBLB, ACTL6A,
TNFAIP2, HEBP1, SNRPD1, COPG2, CHD1L, MORF4L2, SRP9, PDIA6, SERPINB4, MAPKAP1, RPLP2, NUP210, COPB1, RPL36, ACTN2, PDLIM7, EPN1, DLD, MED19, TNK1, FAF1, CNBP, RAF1, TGIF2LY, ALB,
SEC61A2, NELFE, SLC25A4, NOTCH3, MEMO1, S100A4, RPS23, RCOR1, TLN2, LDLRAP1, ARFIP1, RPL18A, POLR2E, PRPF8, UBE3C, H3C2, TF, RAB1A, RPS24, GANAB, PLOD1, ACTR2, ERP29, AP2B1, INTS1,
FLOT1, SENP1, POFUT1, ZC3H11A, PPP2R2B, AQR, PSMC6, SOD2, SDHA, XRN2, IDS, H2BC13, PKP1, YY1, UBE2I, NIF3L1, FBXW7, CMBL, CLIC1, RO60, TRIM21, YLPM1, EIF2S1, DSP, PSMD9,
TBK1, DFFA, LRRK2, VAMP8, SF3A3, C9orf78, SLC25A1, DKC1, CDK5RAP3, PIPOX, MAPK14, SFN, GTPBP4, PLEC, BCR, SPATA31E1, PPP2R1B, TUBGCP2, IGF2R, PRPF39, CPS1, ATP5F1B, GSTK1, DMAP1, PKN1,
NAA38, PBRM1, HNRNPUL2, HDLBP, KRT6A, BANF1, TNXB, FANCI, RPA2, DYNC1H1, AHNAK, TRUB1, RPL30, MON1B, LRPPRC, SAP30BP, RBM39, CDC27, NONO, PTPN11, RAB10, ACTG1, PKM, STAG2, NAXE,
HADHA, HBA2, SDAD1, SLC25A11, ARPC4, RANGAP1, GNB1L, TFIP11, CNOT1, POLR3D, RBMXL2, FAM169A, TRA2A, BZW1, CASP3, EIF2S3, TUFM, SRSF4, NIP7, CCM2L, DDB1, MED16, RPA1, HIBCH, TSG101,
PPID, MKI67, SNRPD3, UBR4, H4C6, ABLIM3, SERPINB13, DDX17, AFDN, XPO1, RAI14, PALB2, IARS1, NEK9, SPEG, EEF1A2, CRKL, PDZD2, LUC7L2, FAM120A, NSMAF, PPP2R1A, RDX, TSC2, MED13,
SNRPB2, ZBED4, MED10, PRDX6, ERC1, PCBP1, ELP1, ABCF3, NDUFA5, AGL, CAD, COPS5, DTYMK, MDN1, BUD13, ASS1, DSG1, ZC3HC1, ENO2, KYAT3, SHOC2, EEFSEC, DYNLL1, ELL2, PRPF40A,
BUB1B, NSF, NDUFA9, SRP14, H2AC13, ZNF280C, PDIA4, ACE, ARF4, GEMIN4, ITGB1, SLIT2, UNC13D, KTI12, VRK1, ETF1, JPT2, PHLDB2, TUBB8, WDR33, TRAP1, PSMD2, SIK2, HSPD1, RBM4,
STAC, TUBA1C, PDLIM3, TPM2, UTP18, SDF2L1, QARS, SLIRP, AKAP8, RAB39A, MRTO4, ARPC5, KRT73, HNRNPA0, RPS13, TMOD3, NF1, RBM34, PSMD12, BRIP1, RBBP5, MAPRE1, CWC15, KRT17, NELFCD,
TECPR1, IMMT, TUBB4B, BCLAF1, NQO2, HNRNPA3, PSMC4, ANAPC7, SLC16A3, MED1, LYPLA2, SSUH2, TRRAP, BRCA1, KPNA1, S100A8, HASPIN, LSM3, LAMTOR1, DDX46, HSPA2, APOB, S100A7, SQOR, CARM1,
PTBP2, SIRT7, VAV1, PNP, HSPE1, NUP188, PES1, DAPK3, NR2F6, PPT1, TIPRL, ARPC3, ANXA7, KIF11, MVP, SNRPG, ABLIM1, SART3, SUPT5H, CFTR, EPDR1, FAAH, CPNE3, YES1, SLC25A5,
SRM, MPP2, CRK, SLC25A6, RPS9, MLIP, TECR, SERPINB12, RPL13A, HTATSF1, CDC23, BYSL, KRT8, SNRPA, TKT, NRG1, ITPR3, PPP6C, HBZ, ANXA11, LAS1L, ATG4B, TFAM, HTRA1, LRRC59,
TEX10, MIOS, FLOT2, STBD1, MSH3, GTF3C5, SSRP1, TENM3, DCTN2, GOLGA7, SEPTIN7, BID, CAPN1, PSMB5, RANBP2, HEATR1, MYH13, MATR3, RNF17, CASP6, SMARCA5, PIM1, SMPD4, YAE1, MAP7,
NUP50, ZBTB7C, G3BP1, ST6GAL2, LUC7L3, NR2C2, PABIR2, SPECC1, XRN1, RPL6, MCM5, LMNB2, CDC37, UNC45A, MDH2, L3MBTL3, PARP4, STK24, TCP1, CDKN2AIP, TUBA4A, GTF3C2, GSN, QPCT, NSD2,
MRPL19, RAD21, TAF5L, DNM1L, RPS4X, CPSF7, UMPS, WAPL, SLC27A4, DDX47, UBA52, PRKCI, LARS1, MED11, FOLH1, EXOC1, GSK3A, HSPA8, ARL1, HK2, KRT76, VAV3, ALDH18A1, PRKCA, MARK2,
LYPLA1, SPEN, SERPINH1, KRT82, TUBB2A, RPAP2, ZCCHC10, ARMC10, ZNF121, MAPK8, FHOD1, NUDT1, TTC27, LRWD1, PSMD11, ACTC1, ACP1, GMFB, ERCC1, RPL22, RAB7A, ATP12A, PRDX1, PMS2, SF1,
GCDH, DDX5, RPLP0, GTF2I, BUB3, EGF, MYLK2, TOR1AIP1, PSMC3, DOCK2, VIM, WDR77, PAICS, PAXIP1, XRCC4, INTS13, E2F3

Set: LMNA
lamin A/C. The nuclear lamina consists of a two-dimensional matrix of proteins located next to the inner nuclear membrane. The lamin family of proteins make up the matrix and are highly conserved in evolution. During mitosis, the lamina matrix is reversibly disassembled as the lamin proteins are phosphorylated. Lamin proteins are thought to be involved in nuclear stability, chromatin structure and gene expression. Vertebrate lamins consist of two types, A and B. Alternative splicing results in multiple transcript variants. Mutations in this gene lead to several diseases: Emery-Dreifuss muscular dystrophy, familial partial lipodystrophy, limb girdle muscular dystrophy, dilated cardiomyopathy, Charcot-Marie-Tooth disease, and Hutchinson-Gilford progeria syndrome. [provided by RefSeq, Apr 2012] (NCBI Entrez Gene Database, 4000)
Link: http://www.ncbi.nlm.nih.gov/gene/4000
